Charcot-Marie-Tooth disease dominant intermediate E
Drosophila melanogaster, Alliance of Genome Resources disease annotations

A Charcot-Marie-Tooth disease intermediate type that has material basis in heterozygous mutation in the INF2 gene on chromosome 14q32.

Identifier: DOID:0110205
Synonyms: autosomal dominant intermediate Charcot-Marie-Tooth disease type E; Charcot-Marie-Tooth disease-nephropathy syndrome; CHARCOT-MARIE-TOOTH NEUROPATHY WITH FOCAL SEGMENTAL GLOMERULONEPHRITIS; CMTDIE
Parent terms: is a Charcot-Marie-Tooth disease intermediate type; is a autosomal dominant disease
Evidence codes: IEA electronic annotation

Associated genes (1):
- form3 (formin 3): implicated, CEA (P{TRiP.HMS00393}unspecified) PMID:34322714; CEA (P{UAS-form3.T}unspecified) PMID:34322714; CEA (form3<Em31>) PMID:34322714; 2 more | implicated via orthology, IEA based on INF2 (Hsa)
